Disease: xanthinuria type II
Species: Mus musculus
Database: Alliance of Genome Resources disease annotations
Description: A xanthinuria characterized by deficiency of xanthine dehydrogenase and aldehyde oxidase that has material basis in homozygous or compound heterozygous mutation in the MOCOS gene on chromosome 18q12.
Identifier: DOID:0070453
Synonyms: combined deficiency of xanthine dehydrogenase and aldehyde oxidase; MOCOS-RELATED CONDITION; XAN2; xanthinuria type 2
Parent terms: is a xanthinuria
Evidence codes: IEA electronic annotation; TAS traceable author statement

Associated genes (1):
- Mocos (molybdenum cofactor sulfurase): implicated, TAS (Mocos<em2(IMPC)Ics>) PMID:35372998 | implicated via orthology, IEA based on MOCOS (Hsa)
